Rheumatism
Homo sapiens, DisGeNET, all sources

UMLS: C0035435
Class: Disease or Syndrome

Score 0.1 to 0.3 (1):
TNF

Score below 0.1, mostly text-mined (196):
HLA-DRB1, MEFV, HLA-B, CRP, IL6, PSIP1, IL17A, TRIM21, CAST, IL1B, RO60, TNFSF13B, ACR, CALR, HLA-C, IL9, IL18, LEP, TRBV20OR9-2, TRAF1, VIP, BTG3, ERAP1, AGBL2, ALB,
APOH, FAS, BAK1, CXCR5, C2, C3, CD5L, MS4A1, CD22, ENTPD1, CD69, CDH11, CHRM3, CISH, CCR4, CMKLR1, CR2, CRK, CRYGD, MAPK14, CTLA4, CYBB, DES, DNMT1, EDNRA,
ELANE, EMP1, ETS1, F2RL1, F3, FCGR3A, FOLR2, MTOR, FRZB, XRCC6, GABPA, GOLGB1, CXCR3, GRK6, GRN, NR3C1, GTF2I, CFH, HFE, CFHR1, HLA-DMA, HLA-DMB, HLA-DQB1, HLA-DRB4, HLA-G,
HMGB1, HMOX1, IFNA1, IFNA13, IFNG, IL1A, IL2, IL2RA, IL4, IL6R, CXCL8, CXCR1, CXCR2, INHBA, CXCL10, IRF5, ISG20, KDR, KLRC1, KLRC2, KLRD1, LCN2, LGALS8, LUM, MAS1,
MGP, MT-CO2, MTX1, NFE2L2, NOS3, NT5E, ABCB1, SERPINA1, PLAU, POMC, PRF1, MAPK1, PRL, PSMB9, PTGS2, RARRES2, S100A1, S100B, SAA1, CX3CL1, SELL, SFRP1, SNRPD1, SOAT1, SPTA1,
ADAM17, MAP3K7, TG, THAS, TLR4, TNFAIP3, TNFRSF1A, TNP1, TPMT, TPO, TTN, TWIST1, TYK2, VCAM1, VDR, VEGFA, VIL1, WNT5A, AIMP2, CDR3, FZD4, TNFSF13, NRP1, PRC1, IL32,
PDLIM7, GRAP2, SOX13, FSTL3, SEMA3A, ANP32B, AHSA1, POLR1G, FSTL1, IRAK3, CIC, TNFRSF13B, LPAR3, PADI4, GCA, RNF19A, POLDIP2, PTPN22, ACAD8, ICOS, IL22, IL23A, KRT20, RNPC3, LGR6,
AKNA, FAM167A, NT5C1A, IL17F, NLRP3, MRGPRX3, MRGPRX4, RBM45, GPR151, HT, OXER1, GPRC6A, MRGPRX1, BTBD8, MIR146A, MIR155, VN1R17P, GPR166P, NCF1, HPP1, MTCO2P12
